Organism: Homo sapiens
Source: DSigDB
Evidence: kinase inhibitor profiling, Roche panel

Targets (1):
- MAPK9 (mitogen-activated protein kinase 9): Ki 6.30957 nM

Compound: Kinome_3389
